Organism: Homo sapiens
Source: TISSUES (Jensen lab), knowledge channel; confidence from 1 to 5
Aspect: BrendaTissueOBO

Genes annotated directly (2):
- APOH (apolipoprotein H): confidence 4, UniProtKB-RC
- EEF1B2 (eukaryotic translation elongation factor 1 beta 2): confidence 4, UniProtKB-RC

Term: ovarian follicle
A vesicle in the mammalian ovary that contains a developing egg surrounded by a covering of cells. But there are also insect ovarian follicle cells.
Identifier: BTO:0000475
Parent terms: part of ovary
Child terms with annotated genes: mature ovarian follicle (1); immature ovarian follicle (1); follicular fluid (1)
